# Human Inh L1-3 VIP CBLN1

Organism: Homo sapiens
Source: Enrichr library Allen Brain Atlas 10x scRNA 2021
Set type: marker genes of a cell type
Resource: https://portal.brain-map.org/

Up-regulated or higher (10):
- VGF (VGF nerve growth factor inducible)
- N4BP2 (NEDD4 binding protein 2)
- EPS8 (EGFR pathway substrate 8, signaling adaptor)
- POLB (DNA polymerase beta)
- SEZ6 (seizure related 6 homolog)
- SLC6A11 (solute carrier family 6 member 11)
- KLF3-AS1 (KLF3 antisense RNA 1)
- LOC101928989
- RGS17 (regulator of G protein signaling 17)
- EBF4 (EBF transcription factor 4)

Down-regulated or lower (40):
PPP2R2C, CLVS2, GRIA3, EPHA7, ASIC2, SCAI, APBB2, EFNA5, SH3RF3, NKAIN2, SH3PXD2A, GRIK3, SLC24A2, MIR181A1HG, TMEM65, CHSY3, DYNLT2B, GRID1, ASAP1, TSPAN5, DYNC1I2, CDK17, UCHL1, PDZRN3, AGTPBP1,
ELAVL2, GAD2, STMN2, RAP1GDS1, IPCEF1, CELF4, PACRG, CSMD2, SORBS2, PALS2, SRRM3, MGAT4C, PHF21A, TENT2, GRM5
